elongation factor-2 kinase activity
Mus musculus, Gene Ontology annotations

Catalysis of the reaction: ATP + [elongation factor 2] = ADP + [elongation factor 2] phosphate.

Identifier: GO:0004686
Synonyms: eEF-2 kinase activity
Parent terms: is a calcium/calmodulin-dependent protein kinase activity
Aspect: molecular function
Evidence codes: IBA biological aspect of ancestor; IDA direct assay; IEA electronic annotation; ISO sequence orthology

Genes annotated directly (1):
- Eef2k (eukaryotic elongation factor-2 kinase): enables, IDA (has input Eef2) PMID:34815424; IDA PMID:9144159; IEA; IBA; 1 more
